ABC-type oligopeptide transporter activity
Bos taurus, Gene Ontology annotations

Catalysis of the reaction: ATP + H2O + oligopeptide(out) = ADP + phosphate + oligopeptide(in).

Identifier: GO:0015421
Synonyms: ABC-type oligopeptide transporter; ATP-dependent oligopeptide transmembrane transporter activity
Parent terms: is a oligopeptide transmembrane transporter activity; is a ABC-type transporter activity
Aspect: molecular function
Evidence codes: IEA electronic annotation

Genes annotated directly (1):
- ABCB9 (ATP binding cassette subfamily B member 9): enables, IEA
